# immunodeficiency 15A

Organism: Homo sapiens
Source: Rat Genome Database disease ontology annotations
Evidence codes: IAGP association of genotype and phenotype; ISS sequence or structural similarity

A combined T cell and B cell immunodeficiency characterized by immune dysregulation, combined T and B cell deficiency, inflammation, and epithelial defects that has material basis in heterozygous missense mutation in the IKBKB gene on chromosome 8p11.21.

Genes annotated directly (1):
- IKBKB (inhibitor of nuclear factor kappa B kinase subunit beta): IAGP from ClinVar; IAGP from OMIM; IAGP from ClinVar PMID:24369075; 3 more

Identifier: DOID:0111960
Synonyms: IMD15A
Parent terms: is a autosomal dominant disease; is a combined T cell and B cell immunodeficiency; is a IMMUNODEFICIENCY 15
